Organism: Homo sapiens
Source: Gene Ontology annotations
Aspect: molecular function
Evidence codes: EXP inferred from experiment; IBA biological aspect of ancestor; IDA direct assay; IEA electronic annotation

Genes annotated directly (1):
- ADI1: enables, EXP PMID:15938715; IDA PMID:28062648; IEA; IBA

GO term: acireductone dioxygenase [iron(II)-requiring] activity
Catalysis of the reaction: 1,2-dihydroxy-5-(methylthio)pent-1-en-3-one + O2 = 4-methylthio-2-oxobutanoate + formate + H+.
Identifier: GO:0010309
Synonyms: 1,2-dihydroxy-3-keto-5-methylthiopentene dioxygenase activity; acireductone dioxygenase (Fe2+-requiring) activity
Parent terms: is a oxidoreductase activity, acting on single donors with incorporation of molecular oxygen, incorporation of two atoms of oxygen
